Organism: Mus musculus
Source: Gene Ontology annotations
Aspect: biological process
Evidence codes: IBA biological aspect of ancestor; IEA electronic annotation; IMP mutant phenotype; ISO sequence orthology; ISS sequence or structural similarity

Genes annotated directly (14):
- Lonp2 (lon peptidase 2, peroxisomal): involved in, IEA
- Pex13 (peroxisomal biogenesis factor 13): acts upstream of or within, ISO
- Pex16 (peroxisomal biogenesis factor 16): acts upstream of or within, ISO
- Pex14 (peroxisomal biogenesis factor 14): acts upstream of or within, ISO | involved in, IEA; ISO
- Pex2 (peroxisomal biogenesis factor 2): acts upstream of or within, ISO | involved in, IEA; ISO
- Usp9x (ubiquitin specific peptidase 9, X chromosome): acts upstream of or within, ISO
- Pex7 (peroxisomal biogenesis factor 7): acts upstream of or within, IMP PMID:9090381; ISO | involved in, IMP PMID:12915479; IEA; ISS; IBA; 1 more
- Pex26 (peroxisomal biogenesis factor 26): acts upstream of or within, ISO | involved in, ISS; IBA; IEA; ISO
- Pex12 (peroxisomal biogenesis factor 12): acts upstream of or within, ISO | involved in, IEA; ISO
- Trim37 (tripartite motif-containing 37): acts upstream of, ISO | acts upstream of or within, ISO
- Pex5 (peroxisomal biogenesis factor 5): involved in, IMP PMID:11463335; ISS; ISO
- Pex1 (peroxisomal biogenesis factor 1): acts upstream of or within, ISO | involved in, IBA; IEA; ISO
- Pex6 (peroxisomal biogenesis factor 6): acts upstream of or within, ISO | involved in, IBA
- Pex10 (peroxisomal biogenesis factor 10): acts upstream of or within, ISO | involved in, IEA; IBA; ISO

Further genes annotated to more specific terms (2):
- Pex5l (peroxisomal biogenesis factor 5-like)
- Pex39 (peroxisomal biogenesis factor 39)

GO term: protein import into peroxisome matrix
The import of proteins into the peroxisomal matrix. A peroxisome targeting signal (PTS) binds to a soluble receptor protein in the cytosol, and the resulting complex then binds to a receptor protein in the peroxisome membrane and is imported. The cargo protein is then released into the peroxisome matrix.
Identifier: GO:0016558
Synonyms: peroxisome matrix protein import; protein transport to peroxisome matrix
Parent terms: is a peroxisomal membrane transport; is a protein transmembrane import into intracellular organelle; is a protein localization to peroxisome; is a establishment of protein localization to peroxisome
Child terms with annotated genes: protein import into peroxisome matrix, docking (5); protein import into peroxisome matrix, translocation (5); protein import into peroxisome matrix, receptor recycling (10); protein import into peroxisome matrix, substrate release (5)
